membranous septum morphogenesis
Mus musculus, Gene Ontology annotations

The process in which the membranous septum is generated and organized. The membranous septum is the upper part of ventricular septum.

Identifier: GO:0003149
Parent terms: is a anatomical structure morphogenesis; part of ventricular septum morphogenesis
Aspect: biological process
Evidence codes: IGI genetic interaction; IMP mutant phenotype

Genes annotated directly (10):
- Bmp4 (bone morphogenetic protein 4): involved in, IMP PMID:15070745; IMP PMID:18924235
- Fgfr2 (fibroblast growth factor receptor 2): acts upstream of or within, IMP PMID:16687131
- Fzd1 (frizzled class receptor 1): acts upstream of or within, IGI with Fzd2 PMID:20940229; IGI with Vangl2 PMID:20940229
- Fzd2 (frizzled class receptor 2): acts upstream of or within, IGI with Fzd1 PMID:20940229; IGI with Vangl2 PMID:20940229
- Id2 (inhibitor of DNA binding 2): involved in, IMP PMID:21330551
- Nog (noggin): involved in, IMP PMID:17218603
- Nsd2 (nuclear receptor binding SET domain protein 2): acts upstream of or within, IMP PMID:19483677
- Tgfb2 (transforming growth factor, beta 2): involved in, IMP PMID:11390347
- Tgfbr2 (transforming growth factor, beta receptor II): involved in, IMP PMID:20652948
- Vangl2 (VANGL planar cell polarity 2): acts upstream of or within, IGI with Fzd1 PMID:20940229; IGI with Fzd2 PMID:20940229
